# VCP-NSFL1C complex

Organism: Bos taurus
Source: Gene Ontology annotations
Aspect: cellular component
Evidence codes: IBA biological aspect of ancestor; IEA electronic annotation

A protein complex between the ATPase VCP (p97) and its cofactor p47 (NSFL1C). In human, the protein complex consists of one homotrimer of NSFL1C/p47 per homohexamer of VCP/p97.

Genes annotated directly (2):
- VCP (valosin containing protein): part of, IEA
- NSFL1C (NSFL1 cofactor): part of, IBA; IEA

Identifier: GO:1990730
Synonyms: p97-p47 complex
Parent terms: is a protein-containing complex; part of cytoplasm
